Disease: spondylocostal dysostosis 2
Species: Xenopus tropicalis
Database: Alliance of Genome Resources disease annotations
Description: A spondylocostal dysostosis that has material basis in homozygous or compound heterozygous mutation in the MESP2 gene on chromosome 15q26.1.
Identifier: DOID:0112362
Synonyms: MESP2-RELATED CONDITION; SCDO2; spondylocostal dysostosis 2, autosomal recessive; spondylocostal dysostosis type 2
Parent terms: is a Spondylocostal Dysostosis, Autosomal Recessive
Evidence codes: IEA electronic annotation

Associated genes (1):
- mespa (mesoderm posterior homolog A): implicated via orthology, IEA based on MESP2 (Hsa), Mesp2 (Mmu)
